Organism: Homo sapiens
Source: DisGeNET, all sources
Class: Finding

Score 0.1 to 0.3 (7):
- BMPR1B (bone morphogenetic protein receptor type 1B)
- FLNA (filamin A)
- PTCH1 (patched 1)
- MAP3K7 (mitogen-activated protein kinase kinase kinase 7)
- PTCH2 (patched 2)
- SUFU (SUFU negative regulator of hedgehog signaling)
- SALL4 (spalt like transcription factor 4)

Disease: Short distal phalanx of the thumb
UMLS: C1862313
